GO term: proteasome regulatory particle
Species: Canis lupus familiaris
Database: Gene Ontology annotations
Description: A multisubunit complex, which caps one or both ends of the proteasome core complex. This complex recognizes and unfolds ubiquitinated proteins, and translocates them to the proteasome core complex.
Identifier: GO:0005838
Synonyms: PA700-dependent proteasome activator
Parent terms: is a protein-containing complex; part of proteasome accessory complex
Child terms with annotated genes: proteasome regulatory particle, base subcomplex (14); proteasome regulatory particle, lid subcomplex (11)
Aspect: cellular component
Evidence codes: IEA electronic annotation

Genes annotated directly: part of, IEA (8):
- PSMD11 (proteasome 26S subunit, non-ATPase 11)
- PSMD6 (proteasome 26S subunit, non-ATPase 6)
- PSMD3 (proteasome 26S subunit, non-ATPase 3)
- PSMD7 (proteasome 26S subunit, non-ATPase 7)
- PSMD2 (proteasome 26S subunit ubiquitin receptor, non-ATPase 2)
- PSMD8 (proteasome 26S subunit, non-ATPase 8)
- PSMD13 (proteasome 26S subunit, non-ATPase 13)
- PSMC5 (proteasome 26S subunit, ATPase 5)

Further genes annotated to more specific terms (17):
PSMC2 LOC100687152 PSMC3 PSMD14 PSMD9 ADRM1 PSMD4 A0A8I3Q3D9 PSMD12 LOC119877792 A0A8I3P6M7 PSMD10 SEM1 A0A8I3MRH1 PSMC1 PSMD1 PSMC4
